# ChIP_SUZ12_18974828

Organism: Homo sapiens
Source: Harmonizome dataset ESCAPE Omics Signatures of Genes and Proteins for Stem Cells
Set type: PubMedID
Association: gene-PubMedID associations by PubMedID of publication reporting gene signature
Measurement: association by data aggregation

Genes (1865):
CHST8, KCNE5, DOCK11, ZBTB4, TCAM1P, TRHDE, DRD5, COL5A1, GABRA2, TNFRSF8, DAB1, SIX6, NEGR1, FOXD3, ANKRA2, CHSY3, HOXD13, GNAI1, EFNB2, NDRG1, SCARF2, MMP17, PITPNM3, TPM1, SYNM,
ZNF503, SH3RF3, SNAP91, TULP1, HOXC6, SERTAD4, NPY, NFATC1, H2AC1, SSTR1, BHLHE41, FRMD4B, DUOXA2, BMP7, ATP2B3, GAS6, LRRK1, LANCL3, MPPE1, RORB, LAMTOR3, ESRP1, SOBP, ARHGAP10, ESX1,
CHST2, RAB20, SLC9A3, VOPP1, LHX2, FLI1, GJB2, SMAD6, BACH2, PRDM8, MARVELD3, HNRNPA2B1, CATSPERZ, RSPO1, AADAT, SLC22A4, SPRR1B, GHSR, MEGF9, GRB10, TGIF1, PIK3AP1, SNCA, C1QL3, DLGAP2,
RGS20, ONECUT2, ME3, AUTS2, EFHD1, GPR37, GEM, CBX8, ZBTB16, NPTX1, ALCAM, MAFA, LPCAT2, MMP15, FGFR3, SMAD3, TNFSF9, HOXB8, RGMB, NTRK3, NEUROG3, SLC2A13, ST8SIA2, IL1RAPL2, AFAP1,
CDH20, TSHZ3, PRKG2, LHX5, RIPK4, CCDC185, SLIT2, VEGFC, SIM1, RGS6, INHBB, PCDH11X, IGDCC3, WNT4, FGFR2, MAB21L1, STK32C, PARP12, CLSTN2, HOXD9, TENM4, FRMD3, PGK1, GPAT3, CRLF1,
NLGN1, CDKN2A, SHISAL2B, SLC5A8, TMCC3, PLAU, SOWAHD, FOSL1, MFSD1, CLVS2, PPM1E, LGR5, HAS3, BHLHE22, PITX3, CACNA2D3, PAX5, LMO1, PAX9, VIM, ADRA2B, CALHM6, IRX6, ISLR2, ONECUT1,
FAM78A, GATA5, OLFM2, ISL2, LAD1, NPAS3, NFATC2, FZD10, FLNC, WLS, CRYBA2, BOC, CNPPD1, IRX3, LOX, C3orf70, PRKCH, COX4I1, TGFBR1, OSGIN2, UBTD2, CITED1, SESN1, NXF2, INSM2,
THBS1, MAPT, PAX7, PRDM6, PRDM13, PRELID3A, BATF3, PPM1H, MEGF10, HPGD, C1QTNF4, ITPR2, LIMCH1, ADORA1, FAM184A, DRD2, SERTAD3, LRRN2, PCDHGA12, FERMT1, WNT7A, KCND3, CYP1B1, SYT12, PLLP,
SNCAIP, IGFBP6, TGFB2, KAZALD1, RPRML, NETO1, CAMK1D, TRIL, TMEM229A, CPEB2, BARX2, SOX1, CACNB4, SLC24A2, PCDHAC1, MYO16, FOXE3, GSAP, HTR1F, P2RY1, MBOAT1, COLEC12, RNF220, KDR, FOXC1,
ARSI, CALN1, NBL1, ZFYVE28, LHX6, ABCA5, SACK1F, GALNT14, PTPRM, UCN, IRAK3, CRYM, CLDN3, ADAD1, AR, GFRA4, IRF2, PGR, GAD2, OBI1, C9orf50, FAM131B, PTH2R, ITPRIPL2, VSX2,
LMX1B, GAD1, LRRC7, KCNJ3, TSHZ1, CSMD1, NT5E, TCF3, ENOX1, KREMEN2, ESR2, KCNA6, PDE8A, CALCA, SNN, THY1, COXFA4L3, C6orf141, GDF6, NAB1, DBNDD1, SCARA3, FZD6, ATP2B2, RET,
ISL1, SPOCK3, SFRP5, GATM, HOXD1, KCNQ5, EPHA6, CXCR4, RAX, SVEP1, CPED1, ARHGAP31, SLC22A3, EBF4, SNPH, ANO10, PRLHR, GRIA2, ST8SIA5, MAN1A1, LFNG, NPR2, CA7, HOXB6, EIF4E3,
CACHD1, PLCL2, PLXDC2, RASGRP1, COL4A3, TNFRSF11A, HNF1B, ID4, GUSB, TSPAN2, DPP4, SGPP2, NRG3, RTL5, NPTXR, SLC68A1, TMEM114, MMP7, IER5, MMP16, NXPH4, BICC1, ADORA2A, ST8SIA3, RBM43,
NPAS2, TBX20, FOXF1, TSPAN7, FEZF2, CHST11, ITGB3, ANKRD34B, FOXD2, SORT1, GALNT16, NPR3, RNF150, KLHL40, ASCL1, B4GALNT1, IKZF1, PKDREJ, EMX1, SLC7A8, SPMAP2L, FAXC, PHLDB1, SOX4, KCNC2,
UTP18, NDNF, NKX3-1, FOXA3, ARFGEF3, MINAR1, WNT3, RASSF2, LTBP2, FFAR4, IRF5, MKX, IGFBP5, GPR101, RAB27B, ADAMTS3, SLC35D3, PLXNA4, PRIMA1, CDX2, PWWP2B, SHH, GREM1, DYSF, MN1,
PRR5L, IGF2, COL2A1, ZNF800, GPR50, NRP2, RPL22L1, PTF1A, WT1, MDGA1, SLC1A2, CPEB1, FBN2, SPON1, FZD1, FOXE1, KCNK2, TRPA1, SP9, HECW1, PLEKHO1, TBC1D1, CCND1, LRRTM3, HR,
CARD10, KLHL23, COL4A4, CD70, EOMES, RCSD1, GATA2, ATP7B, HSD17B1, ZIC4, SLC16A11, AFF2, LAMB1, TBXT, SOX6, PGAP4, MCUB, CEBPD, ADRA1B, LHFPL3, LYN, CXCL14, HOXA6, SLC27A2, HSPA2,
BMI1, POPDC1, MICAL2, SLC6A2, GJC1, PROKR2, KCNH3, GLIS3, BOLL, ARHGAP19, HOXB2, SEMA3F, OSR2, KCNMB4, KANK4, ZC3HAV1, GNAL, ADGRG6, MRC2, TDRD1, LRAT, EN2, SDC1, ADAM33, CABLES1,
KCNV1, EDIL3, TBX1, ACHE, REM1, TMEM181, HS6ST3, FBP1, PRKCQ, GPR150, TMPRSS2, SALL2, GABRA4, MANSC1, P3H2, NCAM1, FOXP4, NEUROG1, B3GLCT, TRPM7, WNT6, LUZP2, CELF4, PTPRJ, ST8SIA6,
COCH, PDGFRA, HDGFL3, SLC30A3, BRINP2, PRKG1, GRHL2, LRATD1, TNFSF11, ADCY5, ECEL1, FOXL2, PLXND1, CDH2, LRRTM1, SCUBE3, ZDHHC14, WNT5A, NRCAM, SNCB, TNFAIP2, BMP4, ANTXR2, ASIC2, LONRF3,
ENPP1, KIF26B, HSPB2, TMEM200A, HIC1, ARX, HMX3, ZNF385B, ITGB8, LRFN5, PPP2R2C, HOXD8, GRIK3, P2RX5, INA, GNA14, CRISP1, SLC30A2, HS3ST2, PCDH10, PDE5A, LMO2, SERTM1, DBX1, SLC7A4,
RGMA, DRD1, BRINP1, CTIF, FOXD4, CHRM3, HOXD3, LTBP1, FGF12, FGF5, CDKL1, RGS2, FGF8, STAT1, NEUROG2, LIPA, MYB, DHH, SCUBE2, TFAP2E, ZNF521, FOXF2, PCDHGB5, SLC7A14, IRX1,
CCDC177, HOXD10, TGFBR2, WNT16, SLC41A2, CLDN5, NKD1, CDC14B, AJM1, RFTN1, PRICKLE1, CACNA2D1, SATB2, AIF1L, CNTN4, CNNM1, ATP8B1, GALR1, HELT, HECW2, DOK5, EPHA7, LATS2, DLX2, SLC43A1,
CBR3, MAL, HOXB9, HLF, DLX1, SYN2, RXRG, LHFPL2, RNF152, CLDN1, CYP26A1, CAV1, DPYSL4, GPC3, TIMP2, DMGDH, PDGFB, RRAD, SERPINE2, DNAJA4, SMYD2, KCNE3, LIPG, IRS1, BHLHA9,
COMMD3, HOXB13, B3GAT2, NTSR1, LAMP5, ABCB9, LRP8, ALOX15, IGFBP7, TAFA3, ATP12A, SEMA6D, HES7, EPHA5, PON2, XYLT1, PLCG2, NR4A3, ADARB1, PLD5, SYT6, STX3, LYPD1, TRPC1, CAV2,
SLC16A9, KCTD1, CCDC198, DUOXA1, OTP, KITLG, THBD, CALB1, NGEF, SRMS, DPF3, RTL4, EXOC3L2, SFRP2, SLC44A5, TLX2, MOS, NOL4, GRIN2B, METRNL, GABRA1, PRSS23, CLSTN1, NGB, DENND11,
OTX2, CAMK2B, CDKN2B, GSDME, PODN, LYSMD2, HOXC9, B2M, PRRX1, ELAPOR2, ZFPM1, PLAGL1, DOK1, ALOX12, KCNA2, FOXG1, SLITRK5, IGFBPL1, PTHLH, FZD2, SLIT1, HTR1A, ZMAT4, SLC16A14, DBNDD2,
CD44, FRAS1, ALDH1A3, CNTLN, PCDH18, ASCL2, EMILIN2, FGF19, CACNB2, TSPAN12, COL25A1, MECOM, NGF, PPARA, PENK, RGS7BP, GALNT17, LMX1A, ADCY3, ADAMTS7, ADAMTS20, SOX3, FZD4, KCNA3, CPLX2,
RAB6B, FOXA2, ICAM5, NXPH2, RGS9BP, PAX6, CCBE1, CCNO, NKX2-2, DTX4, TNFRSF1A, NEXN, CACNB3, CBLN1, HES5, SYCP1, TMEM132E, ABTB3, TMEM54, NEUROD2, ITGA4, KLRD1, BARHL2, TBX2, EXTL1,
HOXA11, NPY2R, ZHX1, CCDC85A, DEGS2, TMEM163, ID3, SGK3, ARSB, CACNG2, DDX39A, COL13A1, CA11, RALYL, ARG2, FOXC2, MTUS1, LTK, PPP1R1B, OSBP2, TLL1, ALK, TIFA, LRRN4, ARHGAP45,
STXBP5, EPHA4, SLC60A1, MAFB, EPAS1, GPC5, BIN1, VSTM2B, GALNT18, GP5, PRR16, RERG, SIRPA, TBC1D4, HTR2C, UVRAG, NLRP6, CCND2, BMP1, VLDLR, TEX12, SOX11, OSR1, FGF16, TDRD6,
CH25H, PTGIS, ZNF711, THYN1, CELSR2, CXCL12, NKX2-8, RGS17, CLCF1, P2RY2, KIRREL3, GRM8, MMP25, CD244, GPR149, PEF1, ATOH1, NKX6-2, SHC4, GPR176, WNT7B, PAQR9, GLIS1, RUNX1, HPCAL4,
GRID1, NKX6-1, ADCY8, LOXL1, COBLL1, NR2F2, SCN5A, SLC34A2, CWH43, SCN4B, BACE2, BCL11A, FAM78B, BMPER, ADAMTS15, SEMA3D, DSCAM, SHOX2, BCL6B, PLBD1, COL15A1, NFE2L3, CHST3, ANKRD33B, IKZF3,
GDNF, MDGA2, WNT9B, ADAMTS18, MACIR, PHOX2A, VWC2, MORC4, SP8, LYZL4, BCL11B, DLX3, SMARCD3, GATA4, SHROOM1, TGFBR3, KCNC1, KCTD8, NFIL3, DMBX1, ALDH1A2, ADAMTS17, SLC27A3, IGF2BP2, HOXA10,
ZNF608, GABRB1, ADAM12, KY, CPNE2, ST3GAL6, PROM2, INSM1, GRIA3, L3MBTL3, CACNA1D, GRIK1, HOXB4, CDC42EP3, BAIAP2L1, DUSP26, TBX22, SLC6A20, CHRNA5, NTRK2, TGFB1, FGF9, SSTR4, CCR10, CAMKK1,
SOX21, N4BP2L1, PRKCB, ADGRG2, HSF4, H2BC1, EFNA5, HOXA13, ZIC2, EVA1C, WNT10A, GSX1, TACSTD2, SLC32A1, TBX21, KCNA4, TESC, HRK, MLLT3, GPR6, SLC6A17, KCNJ4, IL15RA, HCRTR1, VAX2,
BHLHE23, PCDH1, LRRC3B, EVX2, FAM163A, SLC6A5, PARVA, EMILIN3, HOXA7, LBX2, KBTBD12, MGARP, NKX2-3, TSNAX, CYP4V2, TSPAN5, BAHD1, BCORL1, PTGER2, ADCY7, SLC16A2, AMER2, MBP, VRTN, C11orf87,
COL4A1, DOK6, ADARB2, DZIP1L, MMP28, ADRA2A, FRZB, RASSF10, DKK1, C12orf56, ELFN2, CRABP1, CXXC4, TBX4, LPL, LTB4R, HES2, KCNK10, AGAP2, NELL2, TOX, SPHK1, LRRC8C, PTPRE, KCNC4,
AP2B1, PER2, PDZRN3, PAPPA, DLX5, MOGAT1, CASR, FBLN5, SLIT3, SLC35F1, TMEM255A, NALF2, NTNG1, SLC25A21, TFAP2C, JAM3, DLL4, RHOBTB1, HMGA2, FST, HOXA4, RHBDL3, LIN7A, PCDHGA11, CADPS2,
PCDHAC2, SLC26A4, PLOD2, UGT1A1, PLK5, GADD45G, SLC39A8, PLPPR4, EHD3, DNAJB3P, GOLIM4, SOX9, KIF1A, RSPO2, GSC, DMRTA1, FLRT2, TRAM2, FOXQ1, EEPD1, HOXD12, COX8C, KCNK13, NPPC, NOG,
PRKCE, JPH4, FBLN7, ALX3, VCAN, SHISA3, ZNF467, TCF21, CILP2, CHD3, NIPAL2, CRHR1, TFAP2A, NR2E1, RIPPLY3, MYOD1, PDX1, ADRA2C, GDPD5, PCDHA12, LBH, CNTNAP1, CDH4, CNR1, KCNK9,
IL6R, CHST15, ZIC1, IRX2, ACE, NKX1-2, TRAF4, MAP3K21, ALOX5, UNC5C, TNFRSF21, TNXB, GATA6, LGI2, SYT2, TBX18, KCNA5, EDARADD, STRIP2, CDC42EP1, MYCL, DLK1, ITGA11, PCSK1, NFIB,
AK5, OLIG2, CDK5R2, RASGRF2, RBM24, FGF13, ICA1L, CALCR, POU3F3, UNC5B, TGFB1I1, GAB2, PTPN5, CRHBP, RAB31, MIXL1, ATP6V1C2, HOXC12, HCRTR2, SCUBE1, SIDT1, GPR45, GPC6, OCLN, AVP,
GRM3, IRS4, TACO1, EPOR, TMEM63A, LEPR, CACNA1G, TMEM132D, HOXA9, FUT4, PODXL, CDH11, DPP6, GRP, APBB1IP, PPP1R14C, SDK2, KCNK4, NSG1, SEZ6L, CD302, NDN, PDE4DIP, ANKRD63, TNRC18,
UBE2L3, TIGD5, SMAD9, TBR1, CACNA1H, AFF3, LRP1B, MAP3K5, SMARCA2, KMT2C, SNTG1, NPTX2, POU3F1, TOP6BL, OTOP1, DGAT2, ALX4, PRR18, ZNF22, CAVIN3, PIGZ, POU4F1, ZBTB46, CHST7, ATOH8,
HEY1, ONECUT3, S1PR3, CASP7, ATF3, ATP10A, LRRC4, ESRRB, GRIK2, FZD8, TADA1, EGR2, ETNK2, DPP10, SPOCK1, COL4A2, GFRA1, MEIS1, ZFHX4, PRDM16, RASGRF1, NXPH1, IFNLR1, KCNG3, RGL3,
GPRC5B, PPP1R3B, PFDN4, HAPLN4, PCDHGC3, ASPNAT, NKAIN2, PCDHGB6, CSGALNACT1, PELI2, ENTPD2, TFAP2B, SIX2, NEFL, SLITRK3, FGF18, SNX33, TSC22D3, FAT4, SMOC2, CADM2, SAMD14, SPSB4, KIAA1549L, PTPRB,
CNIH3, MMP9, CD14, GPR83, EMX2, FAAH, BRPF1, WRAP73, FOXI2, SHISA2, IL10RA, NIN, CA8, FYRD1, ST3GAL1, CORIN, TNR, SLC1A6, TRIM7, GRIN2A, LHX8, C5orf47, STAC2, EEF2K, FOXJ2,
ROR2, FEV, AEBP1, POU4F3, PCDH8, NPNT, FNDC3B, FAM110C, MSC, TIPE3, PLS1, SLC8A3, DGKI, SIM2, SOWAHA, PAX8, EVX1, VASH1, BMP2, SMO, PARP8, PCOLCE2, CDKN2C, OSMR, DISC1,
HMX1, TFAP2D, SLC9A2, ST6GALNAC5, SATB1, S1PR1, TRPC6, ADAMTS8, RSPO3, GALNT13, PPP2R2B, VASH2, NTM, SEL1L3, PLXNC1, LEF1, TMEFF2, ADGRL3, RAI2, MESP1, SPMIP4, ARHGAP29, OVOL2, CLIC6, PMP22,
OPRD1, SYT16, ARHGEF26, DUSP2, CCN1, FBN1, FIBIN, UST, OLIG3, HOXB1, OXT, ELOVL4, TMEM178A, NECTIN1, GDF7, LRFN2, DTX1, PKIB, PTGER4, EYA1, KCNA1, PRKD1, SHE, KLRG2, IGFBP3,
VAV3, HRH2, FHDC1, PTX3, NFIX, ADGRB2, SYT10, MAPK11, HOXC4, CEBPA, KCNT1, HOXB3, SLITRK4, ZBTB7C, VSNL1, RAB8B, IRF8, RBPJL, KCNQ2, SNTB1, LHX1, POU3F4, NRIP3, CA2, ABCB4,
VSX1, KCNJ6, JPH3, TMTC1, ERICH2, GFRA2, GJA3, PXDN, HOXC10, FOXL1, PAX3, FHOD3, HOXA5, EML1, CGAS, TNFRSF19, FLT1, RFX4, PTGER3, SAMD4A, GATA3, HHAT, WNT11, LY6H, CDH3,
GABBR2, MAP3K8, TUB, SHTN1, CLMP, NEBL, EPHX4, PLPPR1, MYO5B, SOX18, JAZF1, IRX4, NKX2-1, DHRS3, GPR156, BEND7, REEP1, DIPK1C, MFHAS1, COL19A1, ZMYND15, NR4A2, C1QL1, TRPM6, MSX2,
LIAT1, CDH8, SMPDL3A, ANKH, DACH1, SSTR5, VSTM2A, SLC5A1, PBX3, MOXD1, AMFR, TM6SF1, SEZ6, PKNOX2, NRROS, PAG1, TPBG, HS6ST2, GLDN, CDK14, SLC4A4, GALNT3, SKAP1, RBM5, MEDAG,
CAMK2D, IRX5, KCNK12, MCIDAS, HNRNPH1, WDR86, EGFR, HTR5BP, HOXD11, CEMIP, TWIST2, ARSJ, TP73, GP1BB, BMP6, STXBP6, EML6, SOWAHB, SLCO3A1, GFI1, MAP6, NRP1, AMIGO2, HOXB7, HCN4,
MAB21L2, PLEKHH2, EDN1, EFR3B, NPY5R, PIANP, PROM1, TAL1, BCL2, EDNRB, SHC3, HTR7, NTN4, HTRA4, TLX3, TRIM47, NMI, COL27A1, HOXC11, NMNAT2, WNT2, ABCG4, TMEM215, DDIT4L, EYA4,
CYP2C18, PCDHGC4, NKX2-4, PCSK9, SRD5A2, MNX1, LYPD6B, GALNT12, CDC50B, MAP4K4, GPM6B, CCK, FARP1, PRDM14, PRKAG2, EVA1A, ANKRD44, OPCML, OXTR, HOXB5, RASL10A, BOK, COLGALT2, GABRA5, SP5,
RBP4, PRR15, AVPR1A, GREM2, NELL1, UBE2J1, PRRX2, PDE3A, TLX1, ADORA2B, PCDHGB1, STC2, SLC16A12, FGF10, PDAP1, PGCKA1, GAB1, FOSL2, PROX1, MSX1, GNAS, FLT3, DMRT1, JUN, NTN1,
SLC30A10, NFXL1, RESP18, RPRM, RSPH6A, ITPKB, HENMT1, CD83, CACNG4, PHOX2B, KANK1, AXIN2, POPDC3, GUCY2EP, GRAMD1B, DUSP14, CIMAP1B, LRP2, PTPRT, PLCB1, NHLH2, NEFM, SIX1, CASZ1, JDP2,
COL14A1, CREB3L1, OSBPL6, FGF2, DSCAML1, SLC6A4, TRPC4, SNX22, ST6GAL2, PTH1R, LBX1, KCNQ4, DUSP4, DMRT3, WNT10B, ATOH7, PARD3B, WNT1, HOXC8, NRGN, JPH1, SLC25A24, ANTXR1, NKAIN3, DPYSL5,
PITX2, TMEM121B, IGFBP4, CPNE8, ITGA7, ROCK2, VIPR1, KCNQ3, ARHGAP6, HLX, CNKSR2, EGFLAM, GPR88, NPR1, PLEKHH3, GBX1, ABHD6, AGBL2, ANO5, HIVEP3, SHISA6, IL36R, TBX15, PRSS12, DLK2,
KL, ADM, DOCK3, ITGB2, CDKN1C, UNC5D, NKX2-5, IRF4, NTF3, SLC6A3, ELFN1, MATN4, SOX30, HS3ST5, POU4F2, SFMBT2, ADGRB1, USP44, DUOX2, ZHX2, NFIA, GRB14, GSX2, ZFPM2, BNC1,
FOXD1, LPAR3, NRN1, SAMD5, RORA, ADRA1A, KCND2, KCNF1, BMP8B, CTNND2, GRIN2C, MLXIPL, THPO, EPHB1, SUSD3, SLC6A11, SLC9A5, HTRA1, TRPC5, NPHS2, VGLL2, FREM2, PCDHGB7, CACNA2D2, VWA2,
SLC24A4, CDH13, SYPL2, CADPS, PDE3B, VAX1, DMTN, OVOL1, GRID2, PTPRO, RGS10, ITPKA, ENDOD1, KCTD12, EGR3, GKAP1, SKOR1, CAMK4, GULP1, OLIG1, FGFBP3, DOC2B, HS3ST3A1, EBF1, CREG2,
CDH6, NPAS1, ABHD15, CYP24A1, CTDSPL, PLEKHG3, FOXB2, HLA-DQB1, HOXA1, ADRB1, PKDCC, CSF1, COL12A1, MCL1, LRP4, FBXO32, LTAP1, SLC7A2, HAND1, MEOX2, KCNAB3, ADAMTS1, C1QL2, GDA, PRPH,
ACOT1, PTPRU, RTN4RL1, TBX5, SEMA6A, ARID3C, SIAH2, HIVEP2, LGR6, HOXC13, NES, CHRDL1, PKP1, NHLRC1, NKX3-2, NTSR2, CTTNBP2, LTBR, DLX4, CPNE7, ADAMTS19, SORCS3, ADAMTS5, FGF3, TRIB2,
KLHL1, ECPAS, BSX, KHDRBS2, MPZ, NCALD, FHL2, CYP2R1, DIO3, ETV2, DRGX, MAL2, PCDHA11, ADRA1D, APBA2, BCAN, FSTL4, RASEF, PITX1, DLL1, USP25, GUCY1B1, OAF, KCNQ1, MYRIP,
CCR9, GPR12, SEMA5B, GPRIN3, ESAM, SOX17, EBF3, C1QL4, SOX7, SIX3, MFSD2A, CACNA1I, THSD7B, WNT3A, EN1, HS3ST3B1, SALL3, BARX1, HOXA2, GRM7, TMEM35A, CXCL16, DOCK8, NTN3, APP,
PROK2, CHRD, CDX4, IHH, SPATS2L, HMX2, MEGF11, COMP, TAC1, ASTN2, CDH22, COPG1, MYH11, NECAB2, MACROD2, TLCD4, RXFP3, MAF, LTA, KLHL14, FAM181B, NKD2, CBX4, INSYN1, EGR4,
SCTR, FOXA1, CHRDL2, RGL1, BDNF, WNT2B, PCDH17, SLC22A23, PPP3CC, PCDH7, SGPP1, SCIN, ADAMTS2, PPM1L, KCNK15, CCKBR, RYR2, SLC7A11, GDPD1, SLC47A1, POU3F2, ADCYAP1R1, ESRRG, KCNS3, ADGRA2,
ZKSCAN8, TWIST1, CYP27B1, CBLN4, DMRTA2, SKIDA1, MDFI, PXDC1, TRAF5, TGFA, BHMT2, FOXO6, IL20RA, PHLDA2, DKK2, CPXM2, FBXL7, ST8SIA4, HOXC5, ZNRF4, LRRC75B, NAGS, NR2F1, TBC1D9, UNCX,
EGR1, GBX2, RASSF5, CLDN23, GAS1, HMGN3, FIBCD1, SEMA5A, PAX1, REL, B4GALNT2, BMP3, SPC25, ABTB2, DMRT2, GPR27, KCNMA1, S1PR5, EFNB1, FJX1, HOXA3, SPTBN2, DRD4, CA4, EFNA3,
CD24, HAND2, LHX9, GNG4, RELN, MMD, CYP4X1, GRM4, CX3CL1, KCNJ8, GDF10, KLF5, ZNF536, PALS1, CABP7, HTR6, CACNA1E, CNGB3, ADCY1, OTX1, LRRN1, PDE10A, CAVIN1, NR5A1, LRIG3,
BCOR, WNK2, CHSY1, EBF2, LHFPL6, NRK, MC4R, AQP5, PLPPR5, HOMER2, COL26A1, HTR1B, FOXB1, PAX2, FGF20

Study: PMID:18974828
